# immunodeficiency 71

Organism: Saccharomyces cerevisiae S288C
Source: Alliance of Genome Resources disease annotations
Evidence codes: IEA electronic annotation

A combined immunodeficiency characterized by thrombocytopenia, impaired neutrophil and T-cell chemotaxis, impaired T-cell activation, and onset in infancy or early childhood of recurrent infections and inflammatory features that has material basis in homozygous or compound heterozygous mutation in the ARPC1B gene on chromosome 7q22.1.

Associated genes (1):
- ARC40 (Arc40p): implicated via orthology, IEA based on ARPC1B (Hsa)

Identifier: DOID:0112004
Synonyms: ARPC1B-RELATED CONDITION; IMD71; immunodeficiency-71 with inflammatory disease and congenital thrombocytopenia; platelet abnormalities with eosinophilia and immune-mediated inflammatory disease; PLTEID
Parent terms: is a autosomal recessive disease; is a combined immunodeficiency; is a blood platelet disease; is a Eosinophilia; is a Inflammation
